Organism: Homo sapiens
Source: miEAA, miRTarBase mature

microRNAs (20):
- hsa-miR-5697
- hsa-miR-92a-3p
- hsa-miR-4325
- hsa-miR-7703
- hsa-miR-26b-5p
- hsa-miR-375-3p
- hsa-miR-6832-3p
- hsa-miR-1297
- hsa-miR-211-5p
- hsa-miR-6760-3p
- hsa-miR-26a-5p
- hsa-miR-363-3p
- hsa-miR-367-3p
- hsa-miR-204-5p
- hsa-miR-32-5p
- hsa-miR-192-5p
- hsa-miR-92b-3p
- hsa-miR-25-3p
- hsa-miR-4465
- hsa-miR-193b-3p

microRNA set: ARNTL2
